Compound: WAY-301899
Species: Homo sapiens
Database: Probes & Drugs

Targets (18):
- MAPT (microtubule associated protein tau): biochemical pActivity 4.75
- FBXO3 (F-box protein 3): biochemical pActivity 5.65
- KDM4E (lysine demethylase 4E): biochemical pActivity 4.6
- TGR: biochemical pActivity 4.65
- ESR2 (estrogen receptor 2): biochemical pActivity 5.33
- GAA (alpha glucosidase): biochemical pActivity 4.5
- POLB (DNA polymerase beta): biochemical pActivity 4.7
- MAPK1 (mitogen-activated protein kinase 1): biochemical pActivity 4.8
- ALOX15 (arachidonate 15-lipoxygenase): biochemical pActivity 5.2
- LAP (Laryngeal adductor paralysis): biochemical pActivity 4.89
- NR4A1 (nuclear receptor subfamily 4 group A member 1): biochemical pActivity 4.63
- HPGD (15-hydroxyprostaglandin dehydrogenase): biochemical pActivity 4.8
- ALDH1A1 (aldehyde dehydrogenase 1 family member A1): biochemical pActivity 4.5
- M18AAP: biochemical pActivity 5.84
- AR (androgen receptor): cellular pActivity 4.3
- HSD17B10 (hydroxysteroid 17-beta dehydrogenase 10): biochemical pActivity 4.75
- RECQL (RecQ like helicase): biochemical pActivity 4.53
- ALPG (alkaline phosphatase, germ cell): biochemical pActivity 5.02
